Organism: Aspergillus nidulans FGSC A4
Source: Gene Ontology annotations
Aspect: biological process
Evidence codes: IEA electronic annotation

Genes annotated directly (1):
- swoH: involved in, IEA

GO term: GTP biosynthetic process
The chemical reactions and pathways resulting in the formation of GTP, guanosine triphosphate.
Identifier: GO:0006183
Synonyms: GTP anabolism; GTP biosynthesis; GTP formation; GTP synthesis
Parent terms: is a nucleoside triphosphate biosynthetic process; is a purine ribonucleotide biosynthetic process; is a purine ribonucleoside triphosphate biosynthetic process; is a GTP metabolic process
